Organism: Homo sapiens
Source: miEAA, GO Annotations indirect mature

microRNAs (85):
- hsa-miR-103a-3p
- hsa-miR-105-5p
- hsa-miR-107
- hsa-miR-1277-5p
- hsa-miR-128-3p
- hsa-miR-1283
- hsa-miR-1297
- hsa-miR-130a-3p
- hsa-miR-130b-3p
- hsa-miR-144-3p
- hsa-miR-16-2-3p
- hsa-miR-195-3p
- hsa-miR-197-3p
- hsa-miR-19a-3p
- hsa-miR-19b-3p
- hsa-miR-205-3p
- hsa-miR-2115-3p
- hsa-miR-216a-3p
- hsa-miR-218-1-3p
- hsa-miR-26a-5p
- hsa-miR-26b-5p
- hsa-miR-27a-3p
- hsa-miR-27b-3p
- hsa-miR-29b-3p
- hsa-miR-301a-3p
- hsa-miR-301b-3p
- hsa-miR-31-3p
- hsa-miR-32-5p
- hsa-miR-320a-3p
- hsa-miR-320b
- hsa-miR-320c
- hsa-miR-320d
- hsa-miR-320e
- hsa-miR-33a-3p
- hsa-miR-34b-3p
- hsa-miR-3609
- hsa-miR-3617-5p
- hsa-miR-3666
- hsa-miR-3680-5p
- hsa-miR-3681-3p
- hsa-miR-3682-3p
- hsa-miR-369-3p
- hsa-miR-374a-5p
- hsa-miR-374b-5p
- hsa-miR-375-3p
- hsa-miR-4295
- hsa-miR-4429
- hsa-miR-4465
- hsa-miR-4490
- hsa-miR-454-3p
- hsa-miR-4639-3p
- hsa-miR-4644
- hsa-miR-4705
- hsa-miR-4722-5p
- hsa-miR-4768-3p
- hsa-miR-484
- hsa-miR-485-5p
- hsa-miR-490-3p
- hsa-miR-504-3p
- hsa-miR-513c-5p
- hsa-miR-514b-5p
- hsa-miR-518a-5p
- hsa-miR-527
- hsa-miR-548ah-5p
- hsa-miR-548az-5p
- hsa-miR-548n
- hsa-miR-548t-5p
- hsa-miR-552-5p
- hsa-miR-5692b
- hsa-miR-5692c
- hsa-miR-5697
- hsa-miR-580-3p
- hsa-miR-603
- hsa-miR-6089
- hsa-miR-641
- hsa-miR-649
- hsa-miR-651-3p
- hsa-miR-6721-5p
- hsa-miR-6794-3p
- hsa-miR-6827-5p
- hsa-miR-7112-5p
- hsa-miR-7853-5p
- hsa-miR-8064
- hsa-miR-8485
- hsa-miR-877-3p

microRNA set: regulation of intracellular cholesterol transport (GO:0032383)
